L-phenylalanine catabolic process
Pseudomonas aeruginosa PAO1, Gene Ontology annotations

The chemical reactions and pathways resulting in the breakdown of L-phenylalanine.

Identifier: GO:0006559
Synonyms: L-phenylalanine breakdown; L-phenylalanine catabolism; L-phenylalanine degradation
Parent terms: is a amino acid catabolic process; is a aromatic amino acid catabolic process; is a proteinogenic amino acid catabolic process
Aspect: biological process
Evidence codes: IBA biological aspect of ancestor; IEA electronic annotation; IMP mutant phenotype

Genes annotated directly (6):
- fahA (fumarylacetoacetase): involved in, IBA; IEA
- hmgA (homogentisate 1,2-dioxygenase): involved in, IEA; IBA
- phhA (phenylalanine 4-monooxygenase): involved in, IEA
- maiA (maleylacetoacetate isomerase): involved in, IBA; IEA
- phhR (transcriptional regulator PhhR): involved in, IMP PMID:8939433
- hpd (4-hydroxyphenylpyruvate dioxygenase): involved in, IEA

Genes annotated directly: involved in, IBA (5):
- PA0467 (hypothetical protein)
- PA0473 (glutathione S-transferase)
- PA2473 (glutathione S-transferase)
- PA3844 (hypothetical protein)
- PA4401 (glutathione S-transferase)
